Organism: Homo sapiens
Source: Enrichr library PhenGenI Association 2021
Set type: genes mapped to variants associated with a trait
Resource: https://www.ncbi.nlm.nih.gov/gap/phegeni

Genes (11):
LINC00540 ABCG1 DNAJC6 RIPK1 CTTNBP2 FTH1P7 RPL26P21 SPRY3 UMODL1-AS1 ASTN2 RBMX2P4

Set: Femur Head Necrosis
